microRNA set: KRTAP21-2
Species: Homo sapiens
Database: miEAA, miRTarBase mature

microRNAs (7):
hsa-miR-6890-3p, hsa-miR-4753-3p, hsa-miR-6809-3p, hsa-miR-942-5p, hsa-miR-5189-3p, hsa-miR-181a-2-3p, hsa-miR-6509-3p
